Organism: Homo sapiens
Source: ChEA3 tissue library, lymphatic
Content: genes co-expressed with the factor in samples of this tissue

Co-expressed genes (300):
OR51M1 CCR3 DHDH OR51B6 LINC02694 TM4SF19-DYNLT2B PSMA3 TMEM200A CIMIP2B TMEM106C H2AC3P CISH PSMD13 CTD-2313J17.3 OR52H1 KYAT3 RD3L RP11-667M19.5 ADORA2BP1 VAMP5 KRTAP19-5 NXF4 LILRP1 RPA2P3 OR51B3P
RP11-58A17.3 CFAP141 GBP5 CHD5 OR51B2 KCTD9P6 RBM43P1 AKR1C7P PRSS38 SYCE1 LILRP2 NDUFB8 PSMB1 PSMC5 OR51B8P PPP2R3C PSMA1 OR5W2 GPR179 TMEM230 FMR1NB CENPCP1 DYNLL1P4 PSMG2 RP11-445P17.6
GUSB AGTRAP DYNLT1 CXCR6 NDUFS3 DPP4 VDAC3 ACAA2 CHMP2A CHCHD2 SSX4 SSX4B BCAN PRF1 NDUFV1 KIR2DL4 IL2RB GPR15 CPO RANGRF MYL12A APOL3 NAA20 CTC-303L1.1 MFF
NMUR1 IFI27L2 COPZ1 PPCS NELFE TDRD9 RPLP2P1 SLC35A4 OR51B4 ATP5PO BPIFB3 STARD4 MTCO2P20 WARS1 FAHD2CP YARS1 RP11-757O6.7 MRPL40 CALM2 AIFM3 DNASE2 NCF4 RP11-33E24.3 GYG1 RP11-81B10.2
GNPDA1 TXN SLC25A31 IL32 NDUFB10 NXF5 MIF ECH1 MYL12B KIF5A VPS26A AZI2 SNAPIN GPI PSMB8 RAB24 TREX1 VCX3B GLO1 EBP SDHD DPM2 CT45A7 MRPL16 GHITM
PSMC1 SLC35G1 ATP5MC2 IGLV10-54 FAM170B NDUFA11 RP11-375N9.2 SAGE1 IL26 NCR1 IDH3G GU182353.1 NDUFA13 MRPS15 SDHB PLAAT4 SIGLEC7 CTD-3018O17.6 FAM32A RP11-3L10.3 NDUFA5 KCNA10 TM6SF1 XAGE1B GAGE2E
FKBPL TEX11 LTAP1 MRFAP1L1 DLD TRPA1 MRPL28 TPMT CD320 NDUFS8 ERI1 RP11-114H24.2 LGALS3 ELP5 GNG5 LAMTOR4 PRAMEF12 BLVRA OR1L1 SLC25A20 C2orf78 PASD1 LYPLA1P2 SF3B4 MRPL34
PRDX3 CLCNKB SATL1 SUCLG1 SERPINB6 NXF2B OR2F1 MYH6 VMA22 PSMA5 TALDO1 ATP5F1C MTERF3 CHRNA4 PSMB10 NCR2 RGS6 KARS1 MORN2 GPR50 NDUFA1 SARS2 ITIH6 PSMB6 COX7A2P2
LHX1 NDUFA8 SLC22A24 CCDC51 ATF4P1 ATF4P2 MPC1 OR4F17 GRIK4 SSX2 OPN1MW ASB2 SRP9 SLC5A7 RP11-298A10.2 PPIA PSPHP1 NDUFC1 REEP5 CNBP YIPF1 CARD17P FABP5P6 RP11-577H5.1 ALDOA
PSTPIP2 PSMB4 AC017081.2 EIF2B1 HAX1 NEDD8 SAGE4P TMED9 TMEM14B RP4-641G12.4 MVB12A ATF4 POP7 NDUFB9 COQ3 BAK1 EDF1 PRAMEF25 PSME2 MRPL43 PRKAG3 HPS3 RP11-715F3.1 DCTN3 SLC4A9
PDZD11 MTFR2 PSMC3 CASP4 MTERF2 PRSS54 BCS1L MAD2L1BP OR2F2 AC093838.4 UBE2C TXN2 LRRC74A ATP6AP1 CFAP65 WDR54 EXOSC8 CEP15 OTUD7A ENO1 RPL7P56 SSX3 HINT1 CD63 SLFN13
HADHB SELPLG CDCA8 AK2 MTFR1L DDX28 ATRAID TXNDC12 EDC3 PARL RPL38P4 KRT76 TBX22 TMEM273 OR5H4P MLF2 BANF1 UMOD OR1N2 DAD1 TGM7 TSEN15 PGAM1 MRPL27 SSH3

Transcription factor: HSFX2 (heat shock transcription factor family, X-linked 2)
